Organism: Homo sapiens
Source: miEAA, GO Annotations indirect mature (part 2 of 2)

microRNAs, continued:
hsa-miR-4306, hsa-miR-655-5p, hsa-miR-4314, hsa-miR-4436b-3p, hsa-miR-3149, hsa-miR-676-3p, hsa-miR-3690, hsa-miR-223-5p, hsa-miR-371b-3p, hsa-miR-4454, hsa-miR-488-5p, hsa-miR-943, hsa-miR-3689b-3p, hsa-miR-4316, hsa-miR-500a-3p, hsa-miR-6888-5p, hsa-miR-4774-3p, hsa-miR-6765-5p, hsa-miR-1272, hsa-miR-323b-5p, hsa-miR-6086, hsa-miR-193b-3p, hsa-miR-6840-3p, hsa-miR-5194, hsa-miR-516a-5p,
hsa-miR-98-3p, hsa-miR-1287-3p, hsa-miR-519d-3p, hsa-miR-181b-3p, hsa-miR-93-3p, hsa-miR-1273h-5p, hsa-miR-5692a, hsa-miR-4693-3p, hsa-miR-331-3p, hsa-miR-4267, hsa-miR-606, hsa-miR-411-3p, hsa-miR-411-5p, hsa-miR-6731-5p, hsa-miR-4300, hsa-miR-361-5p, hsa-miR-195-3p, hsa-miR-6889-3p, hsa-miR-4436b-5p, hsa-miR-3691-5p, hsa-miR-6889-5p, hsa-miR-1179, hsa-miR-6767-3p, hsa-miR-3926, hsa-miR-514a-5p,
hsa-miR-7107-5p, hsa-miR-1233-3p, hsa-miR-211-5p, hsa-miR-1307-3p, hsa-miR-7161-5p, hsa-miR-106a-5p, hsa-miR-32-5p, hsa-miR-605-5p, hsa-miR-4274, hsa-miR-499b-5p, hsa-miR-5195-5p, hsa-miR-622, hsa-miR-3927-3p, hsa-miR-340-3p, hsa-miR-4439, hsa-miR-6841-5p, hsa-miR-940, hsa-miR-6124, hsa-miR-6832-5p, hsa-miR-6831-5p, hsa-miR-7114-5p, hsa-miR-1180-3p, hsa-miR-455-5p, hsa-miR-4528, hsa-miR-6883-3p,
hsa-miR-604, hsa-miR-188-3p, hsa-miR-3667-5p, hsa-miR-570-5p, hsa-miR-150-5p, hsa-miR-4715-3p, hsa-miR-570-3p, hsa-miR-376b-3p, hsa-miR-4491, hsa-miR-4717-5p, hsa-miR-3135b, hsa-miR-612, hsa-miR-218-5p, hsa-miR-514a-3p, hsa-miR-3944-5p, hsa-miR-8069, hsa-miR-520a-5p, hsa-miR-2682-5p, hsa-miR-4793-3p, hsa-miR-744-3p, hsa-miR-4302, hsa-miR-548as-5p, hsa-miR-548f-3p, hsa-miR-652-3p, hsa-miR-608,
hsa-miR-367-5p, hsa-miR-5694, hsa-miR-7155-3p, hsa-miR-582-5p, hsa-miR-4656, hsa-miR-4639-5p, hsa-miR-6736-3p, hsa-miR-766-3p, hsa-miR-1255b-5p, hsa-miR-27b-5p, hsa-miR-7515, hsa-miR-8066, hsa-miR-5579-5p, hsa-miR-6890-5p, hsa-miR-210-5p, hsa-miR-4732-3p, hsa-miR-1292-5p, hsa-miR-6864-5p, hsa-miR-4735-5p, hsa-miR-323a-3p, hsa-miR-6878-5p, hsa-miR-5000-3p, hsa-miR-5047, hsa-miR-1296-3p, hsa-miR-4665-5p,
hsa-miR-5002-5p, hsa-miR-500b-5p, hsa-miR-6774-5p, hsa-miR-320a-3p, hsa-miR-1909-5p, hsa-miR-5696, hsa-miR-4524a-3p, hsa-miR-34b-3p, hsa-miR-215-5p, hsa-miR-199a-5p, hsa-miR-28-3p, hsa-miR-7977, hsa-miR-148a-3p, hsa-miR-6856-3p, hsa-miR-6738-5p, hsa-miR-4747-5p, hsa-miR-498-5p, hsa-miR-6515-3p, hsa-miR-154-3p, hsa-miR-1236-3p, hsa-miR-365b-3p, hsa-miR-6736-5p, hsa-miR-3658, hsa-miR-526b-5p, hsa-miR-6768-3p,
hsa-miR-3925-5p, hsa-miR-1297, hsa-miR-769-3p, hsa-miR-302f, hsa-miR-5093, hsa-miR-6077, hsa-miR-642b-3p, hsa-miR-4430, hsa-miR-1252-3p, hsa-miR-6882-5p, hsa-miR-616-5p, hsa-miR-130a-5p, hsa-miR-549a-3p, hsa-miR-1178-5p, hsa-miR-6501-5p, hsa-miR-6784-5p, hsa-miR-4798-3p, hsa-miR-3934-3p, hsa-miR-548ay-5p, hsa-miR-4772-3p, hsa-miR-4795-3p, hsa-miR-646, hsa-miR-890, hsa-miR-1245b-3p, hsa-miR-3164,
hsa-miR-345-5p, hsa-miR-370-3p, hsa-miR-223-3p, hsa-miR-6871-3p, hsa-miR-4424, hsa-miR-6894-5p, hsa-miR-378j, hsa-miR-6724-5p, hsa-miR-302a-5p, hsa-miR-3691-3p, hsa-miR-6787-5p, hsa-miR-205-5p, hsa-miR-6876-5p, hsa-miR-3140-3p, hsa-miR-4635, hsa-miR-6132, hsa-miR-1275, hsa-miR-198, hsa-miR-548ao-5p, hsa-miR-132-5p, hsa-miR-138-2-3p, hsa-miR-4668-3p, hsa-miR-4707-5p, hsa-miR-625-5p, hsa-miR-595,
hsa-miR-192-5p, hsa-miR-6891-3p, hsa-miR-103b, hsa-miR-548x-5p, hsa-miR-5001-3p, hsa-miR-1972, hsa-miR-181c-5p, hsa-miR-5008-3p, hsa-miR-548h-5p, hsa-miR-4741, hsa-miR-224-3p, hsa-miR-23c, hsa-miR-7153-5p, hsa-miR-450b-5p, hsa-miR-455-3p, hsa-miR-423-5p, hsa-miR-339-5p, hsa-miR-607, hsa-miR-548aw, hsa-miR-369-3p, hsa-miR-4685-3p, hsa-miR-6726-5p, hsa-miR-1199-5p, hsa-miR-548aa, hsa-miR-3924,
hsa-miR-6820-3p, hsa-miR-4516, hsa-miR-3150a-3p, hsa-miR-7110-5p, hsa-miR-4726-3p, hsa-let-7e-5p, hsa-miR-149-5p, hsa-miR-548c-3p, hsa-miR-875-5p, hsa-miR-4663, hsa-miR-4471, hsa-miR-2113, hsa-miR-5583-3p, hsa-miR-4505, hsa-miR-5681b, hsa-miR-4326, hsa-miR-7113-3p, hsa-miR-8085, hsa-miR-6818-5p, hsa-miR-1321, hsa-let-7f-1-3p, hsa-miR-559, hsa-miR-19b-1-5p, hsa-miR-2054, hsa-miR-4646-3p,
hsa-miR-6867-3p, hsa-miR-30a-3p, hsa-miR-922, hsa-miR-376a-3p, hsa-miR-4418, hsa-miR-562, hsa-miR-6870-3p, hsa-miR-4786-5p, hsa-miR-6785-5p, hsa-miR-320c, hsa-miR-892b, hsa-miR-4299, hsa-miR-6126, hsa-miR-371a-3p, hsa-miR-215-3p, hsa-miR-5572, hsa-miR-8087, hsa-miR-577, hsa-miR-5691, hsa-miR-125a-3p, hsa-miR-520f-5p, hsa-miR-146b-5p, hsa-miR-4694-3p, hsa-miR-3688-5p, hsa-miR-539-3p,
hsa-miR-200c-5p, hsa-miR-4477b, hsa-miR-365b-5p, hsa-miR-331-5p, hsa-miR-1225-5p, hsa-miR-6751-5p, hsa-miR-191-5p, hsa-miR-1233-5p, hsa-miR-3665, hsa-miR-6790-3p, hsa-miR-21-3p, hsa-miR-4475, hsa-miR-491-5p, hsa-miR-4280, hsa-miR-4711-3p, hsa-miR-4500, hsa-miR-16-5p, hsa-miR-4695-3p, hsa-miR-301a-3p, hsa-miR-4700-3p, hsa-miR-4632-5p, hsa-miR-450a-2-3p, hsa-miR-4330, hsa-miR-181a-5p, hsa-miR-7106-5p,
hsa-miR-6810-3p, hsa-miR-222-3p, hsa-miR-4766-5p, hsa-miR-6730-5p, hsa-miR-374a-3p, hsa-miR-4755-3p, hsa-miR-6848-3p, hsa-miR-1193, hsa-miR-182-3p, hsa-miR-6789-3p, hsa-miR-7853-5p, hsa-miR-5695, hsa-miR-4524b-3p, hsa-miR-148b-3p, hsa-miR-4647, hsa-miR-3184-3p, hsa-miR-921, hsa-miR-4645-3p, hsa-miR-374b-5p, hsa-miR-3936, hsa-miR-4802-3p, hsa-miR-3659, hsa-miR-519d-5p, hsa-miR-483-3p, hsa-miR-448,
hsa-miR-6776-3p, hsa-miR-3914, hsa-miR-5585-5p, hsa-miR-4782-3p, hsa-miR-615-3p, hsa-miR-802, hsa-miR-892a, hsa-miR-4322, hsa-miR-6858-3p, hsa-miR-663a, hsa-miR-548i, hsa-miR-1283, hsa-miR-3529-3p, hsa-miR-4423-5p, hsa-miR-4716-5p, hsa-miR-1324, hsa-miR-6787-3p, hsa-miR-8067, hsa-miR-1206, hsa-miR-100-3p, hsa-miR-1287-5p, hsa-miR-6773-3p, hsa-miR-5189-3p, hsa-miR-4645-5p, hsa-miR-190a-3p,
hsa-miR-708-3p, hsa-miR-362-5p, hsa-miR-628-3p, hsa-miR-576-5p, hsa-miR-6829-3p, hsa-miR-202-5p, hsa-miR-4763-5p, hsa-miR-6756-3p, hsa-miR-1238-3p, hsa-miR-3666, hsa-miR-1266-3p, hsa-miR-6816-3p, hsa-miR-4779, hsa-let-7a-2-3p, hsa-miR-6843-3p, hsa-miR-200b-3p, hsa-miR-4646-5p, hsa-miR-4636, hsa-miR-4317, hsa-miR-432-3p, hsa-miR-7-1-3p, hsa-miR-1301-3p, hsa-miR-1268b, hsa-miR-5692c, hsa-miR-4488,
hsa-miR-649, hsa-miR-324-5p, hsa-miR-4486, hsa-miR-4291, hsa-miR-6833-3p, hsa-miR-936, hsa-miR-3934-5p, hsa-miR-3689b-5p, hsa-miR-342-3p, hsa-miR-4676-3p, hsa-miR-4287, hsa-miR-1257, hsa-miR-4297, hsa-miR-6085, hsa-miR-490-3p, hsa-miR-4673, hsa-miR-155-3p, hsa-miR-4764-5p, hsa-miR-4535, hsa-miR-3196, hsa-miR-641, hsa-miR-548ae-5p, hsa-miR-4261, hsa-miR-3922-3p, hsa-miR-202-3p,
hsa-miR-29a-5p, hsa-miR-4768-3p, hsa-miR-3618, hsa-miR-6506-5p, hsa-miR-4769-3p, hsa-miR-424-5p, hsa-miR-19a-5p, hsa-miR-7973, hsa-miR-3145-5p, hsa-miR-125a-5p, hsa-miR-6875-5p, hsa-miR-4319, hsa-miR-4482-5p, hsa-miR-4534, hsa-miR-6776-5p, hsa-miR-4536-5p, hsa-miR-4801, hsa-miR-874-3p, hsa-miR-6879-3p, hsa-miR-186-3p, hsa-miR-101-3p, hsa-miR-6720-5p, hsa-miR-6887-5p, hsa-miR-548e-3p, hsa-miR-3662,
hsa-miR-4464, hsa-miR-584-3p, hsa-miR-2052, hsa-miR-6854-5p, hsa-miR-3176, hsa-miR-4637, hsa-miR-601, hsa-miR-4433b-3p, hsa-miR-3975, hsa-miR-6768-5p, hsa-miR-4301, hsa-miR-210-3p, hsa-miR-5589-5p, hsa-miR-6812-5p, hsa-miR-4695-5p, hsa-miR-7110-3p, hsa-miR-636, hsa-miR-7157-5p, hsa-miR-1273c, hsa-miR-4496, hsa-miR-4727-3p, hsa-miR-302c-3p, hsa-miR-637, hsa-miR-4293, hsa-miR-6756-5p,
hsa-miR-149-3p, hsa-miR-1264, hsa-miR-152-3p, hsa-miR-3622b-5p, hsa-miR-3661, hsa-miR-3175, hsa-miR-4698, hsa-miR-338-3p, hsa-miR-6511a-3p, hsa-miR-30c-5p, hsa-miR-6125, hsa-miR-6867-5p, hsa-miR-519e-5p, hsa-miR-212-5p, hsa-miR-4257, hsa-miR-4272, hsa-miR-548ah-5p, hsa-miR-146a-3p, hsa-miR-580-3p, hsa-miR-708-5p, hsa-miR-4658, hsa-miR-6822-5p, hsa-miR-4776-3p, hsa-miR-516a-3p, hsa-miR-569,
hsa-miR-1468-3p, hsa-miR-380-3p, hsa-miR-548t-5p, hsa-miR-6895-3p, hsa-miR-626, hsa-miR-6848-5p, hsa-miR-5702, hsa-miR-3155b, hsa-miR-4310, hsa-miR-6740-3p, hsa-miR-512-5p, hsa-miR-99a-5p, hsa-miR-548am-3p, hsa-miR-2114-5p, hsa-miR-4540, hsa-miR-519b-3p, hsa-miR-203a-3p, hsa-miR-365a-5p, hsa-miR-3177-5p, hsa-miR-373-5p, hsa-miR-6819-3p, hsa-miR-3606-5p, hsa-miR-4747-3p, hsa-miR-1267, hsa-miR-3183,
hsa-miR-548bb-3p, hsa-miR-6512-3p, hsa-miR-6752-5p, hsa-miR-5187-5p, hsa-miR-6895-5p, hsa-miR-6745, hsa-miR-6081, hsa-miR-548az-3p, hsa-miR-4766-3p, hsa-miR-617, hsa-miR-3152-5p, hsa-miR-648, hsa-miR-6803-5p, hsa-miR-4253, hsa-miR-6508-5p, hsa-miR-4311, hsa-miR-6733-3p, hsa-miR-3667-3p, hsa-miR-6830-3p, hsa-miR-7975, hsa-miR-503-3p, hsa-miR-4696, hsa-miR-1293, hsa-miR-6844, hsa-miR-4690-5p,
hsa-miR-7843-5p, hsa-miR-6850-3p, hsa-miR-3650, hsa-miR-3689d, hsa-miR-7848-3p, hsa-miR-3129-3p, hsa-miR-3143, hsa-miR-7109-3p, hsa-miR-548s, hsa-miR-3908, hsa-miR-5701, hsa-miR-548k, hsa-miR-4682, hsa-miR-6754-3p, hsa-miR-590-3p, hsa-miR-7158-3p, hsa-miR-876-3p, hsa-miR-136-3p, hsa-miR-548ap-3p, hsa-miR-4699-5p, hsa-miR-10a-3p, hsa-miR-145-3p, hsa-miR-4653-3p, hsa-miR-5692b, hsa-miR-1265,
hsa-miR-3151-5p, hsa-miR-759, hsa-miR-6851-5p, hsa-miR-6827-5p, hsa-miR-603, hsa-miR-30e-3p, hsa-miR-6727-3p, hsa-miR-5580-3p, hsa-miR-544b, hsa-miR-3126-5p, hsa-miR-6826-3p, hsa-miR-4450, hsa-miR-548z, hsa-miR-4453, hsa-miR-499a-3p, hsa-miR-1226-3p, hsa-miR-6857-3p, hsa-miR-4794, hsa-miR-19b-2-5p, hsa-miR-548ai, hsa-miR-433-5p, hsa-miR-4772-5p, hsa-miR-1268a, hsa-miR-506-3p, hsa-miR-5197-5p,
hsa-miR-95-5p, hsa-miR-513b-5p, hsa-miR-5699-5p, hsa-miR-3928-5p, hsa-miR-133a-5p, hsa-miR-383-5p, hsa-miR-4425, hsa-miR-4452, hsa-miR-4638-5p, hsa-miR-3179, hsa-miR-3154, hsa-miR-6790-5p, hsa-miR-4688, hsa-miR-548ar-5p, hsa-miR-4485-5p, hsa-miR-5193, hsa-miR-3681-5p, hsa-miR-8059, hsa-miR-630, hsa-miR-7852-3p, hsa-miR-663b, hsa-miR-6868-3p, hsa-miR-181d-5p, hsa-miR-6870-5p, hsa-miR-137-3p,
hsa-miR-3692-3p, hsa-miR-221-3p, hsa-miR-2116-5p, hsa-miR-15a-5p, hsa-miR-6770-5p, hsa-miR-6804-5p, hsa-miR-4423-3p, hsa-miR-1322, hsa-miR-660-5p, hsa-miR-548u, hsa-miR-4708-3p, hsa-miR-4722-3p, hsa-miR-493-5p, hsa-miR-6499-3p, hsa-miR-599, hsa-miR-1304-5p, hsa-miR-3615, hsa-miR-6133, hsa-miR-330-3p, hsa-miR-139-3p, hsa-miR-3122, hsa-miR-764, hsa-miR-7850-5p, hsa-miR-1197, hsa-miR-221-5p,
hsa-miR-504-5p, hsa-miR-6747-3p, hsa-miR-340-5p, hsa-miR-29a-3p, hsa-miR-6847-3p, hsa-miR-195-5p, hsa-miR-548w, hsa-miR-5688, hsa-miR-548ba, hsa-miR-3622a-5p, hsa-miR-4743-3p, hsa-miR-3941, hsa-miR-6886-3p, hsa-miR-217-5p, hsa-miR-4483, hsa-miR-450b-3p, hsa-miR-605-3p, hsa-miR-3680-3p, hsa-miR-204-3p, hsa-miR-4756-5p, hsa-miR-126-5p, hsa-miR-6779-5p, hsa-miR-4270, hsa-miR-6814-5p, hsa-miR-659-3p,
hsa-miR-4675, hsa-miR-18a-3p, hsa-miR-4735-3p, hsa-miR-296-5p, hsa-miR-6766-3p, hsa-miR-4762-5p, hsa-miR-892c-3p, hsa-miR-302e, hsa-miR-192-3p, hsa-miR-103a-3p, hsa-miR-6807-5p, hsa-miR-1292-3p, hsa-miR-6780b-5p, hsa-miR-619-3p, hsa-miR-6837-5p, hsa-miR-4514, hsa-miR-4652-3p, hsa-miR-3187-5p, hsa-miR-6735-5p, hsa-miR-3153, hsa-miR-6823-3p, hsa-miR-516b-3p, hsa-miR-6838-5p, hsa-miR-4644, hsa-miR-6856-5p,
hsa-miR-7157-3p, hsa-miR-125b-5p, hsa-miR-335-5p, hsa-miR-3157-3p, hsa-miR-300, hsa-miR-8089, hsa-miR-409-3p, hsa-miR-6800-3p, hsa-miR-124-5p, hsa-miR-4657, hsa-miR-197-3p, hsa-miR-5003-5p, hsa-miR-4433a-3p, hsa-miR-4432, hsa-miR-29b-3p, hsa-miR-1303, hsa-miR-3616-3p, hsa-miR-513a-5p, hsa-miR-365a-3p, hsa-miR-642a-5p, hsa-miR-6846-5p, hsa-miR-4701-5p, hsa-miR-130a-3p, hsa-miR-4510, hsa-miR-6748-5p,
hsa-miR-6859-5p, hsa-miR-7153-3p, hsa-miR-6878-3p, hsa-miR-6728-3p, hsa-miR-7703, hsa-miR-26a-5p, hsa-miR-3115, hsa-miR-642b-5p, hsa-miR-6894-3p, hsa-miR-6758-5p, hsa-miR-4457, hsa-miR-6781-5p, hsa-miR-6511a-5p, hsa-miR-454-3p, hsa-miR-5590-5p, hsa-miR-3611, hsa-miR-4710, hsa-miR-6811-5p, hsa-miR-4659b-3p, hsa-miR-3613-5p, hsa-miR-22-3p, hsa-miR-4680-5p, hsa-miR-548g-5p, hsa-miR-6834-5p, hsa-miR-496,
hsa-miR-5186, hsa-miR-579-3p, hsa-miR-4757-5p, hsa-miR-3660, hsa-miR-4784, hsa-miR-7856-5p, hsa-miR-660-3p, hsa-miR-155-5p, hsa-miR-7160-5p, hsa-miR-485-3p, hsa-miR-3689c, hsa-miR-5584-5p, hsa-miR-124-3p, hsa-miR-892c-5p, hsa-miR-548au-5p, hsa-miR-4434, hsa-miR-30b-3p, hsa-miR-3121-3p, hsa-miR-3652, hsa-miR-590-5p, hsa-miR-378a-5p, hsa-miR-656-3p, hsa-miR-3144-5p, hsa-miR-3182, hsa-miR-664b-3p,
hsa-miR-6735-3p, hsa-miR-670-3p, hsa-miR-519c-3p, hsa-miR-3620-5p, hsa-miR-6860, hsa-miR-4511, hsa-miR-29c-3p, hsa-miR-6812-3p, hsa-miR-30d-5p, hsa-miR-190a-5p, hsa-miR-106b-5p, hsa-miR-7107-3p, hsa-miR-3144-3p, hsa-miR-299-5p, hsa-miR-548v, hsa-miR-548an, hsa-miR-3668, hsa-miR-6134, hsa-miR-522-3p, hsa-miR-4662a-3p, hsa-miR-3136-5p, hsa-miR-920, hsa-miR-3606-3p, hsa-miR-3685, hsa-miR-3138,
hsa-miR-4666a-5p, hsa-miR-145-5p, hsa-miR-4466, hsa-miR-377-5p, hsa-miR-4684-5p, hsa-miR-4745-3p, hsa-miR-132-3p, hsa-miR-144-3p, hsa-miR-578, hsa-miR-7154-3p, hsa-miR-3688-3p, hsa-miR-466, hsa-miR-3065-3p, hsa-miR-3621, hsa-miR-6879-5p, hsa-miR-634, hsa-miR-887-3p, hsa-miR-6872-3p, hsa-miR-548o-3p, hsa-miR-548b-3p, hsa-miR-3185, hsa-miR-208b-3p, hsa-miR-33b-5p, hsa-miR-6862-5p, hsa-miR-4727-5p,
hsa-miR-6089, hsa-miR-3202, hsa-miR-6884-3p, hsa-miR-7151-3p, hsa-miR-4480, hsa-miR-548av-3p, hsa-miR-628-5p, hsa-miR-4497, hsa-miR-6806-3p, hsa-miR-4731-3p, hsa-miR-135b-5p, hsa-miR-6739-3p, hsa-miR-520g-3p, hsa-miR-130b-3p, hsa-miR-1260b, hsa-miR-6722-5p, hsa-miR-3913-5p, hsa-miR-548l, hsa-miR-497-5p, hsa-miR-6795-5p, hsa-miR-4697-3p, hsa-miR-647, hsa-miR-6877-3p, hsa-miR-644a, hsa-miR-550a-5p,
hsa-miR-449c-5p, hsa-miR-7111-5p, hsa-miR-548au-3p, hsa-miR-92a-3p, hsa-miR-548n, hsa-miR-148b-5p, hsa-miR-5591-3p, hsa-miR-587, hsa-miR-613, hsa-miR-2277-5p, hsa-miR-6715b-3p, hsa-miR-3612, hsa-miR-4436a, hsa-miR-6499-5p, hsa-miR-4256, hsa-miR-4733-5p, hsa-miR-4763-3p, hsa-miR-2117, hsa-miR-6842-5p, hsa-miR-1286, hsa-miR-484, hsa-miR-7158-5p, hsa-miR-6072, hsa-miR-5680, hsa-miR-6510-3p,
hsa-miR-4762-3p, hsa-miR-6805-3p, hsa-miR-3192-5p, hsa-miR-361-3p, hsa-miR-4477a, hsa-miR-1262, hsa-miR-378g, hsa-miR-1229-3p, hsa-miR-1182, hsa-miR-4307, hsa-miR-6852-5p, hsa-miR-5197-3p, hsa-miR-181b-5p, hsa-miR-4712-3p, hsa-miR-30c-2-3p, hsa-miR-6840-5p, hsa-miR-548f-5p, hsa-miR-4717-3p, hsa-miR-9-5p, hsa-miR-1296-5p, hsa-miR-219b-5p, hsa-miR-373-3p, hsa-miR-183-5p, hsa-miR-219a-1-3p, hsa-miR-431-5p,
hsa-miR-378a-3p, hsa-miR-1910-3p, hsa-miR-6866-5p, hsa-miR-4668-5p, hsa-miR-7160-3p, hsa-miR-3672, hsa-miR-4296, hsa-miR-3130-5p, hsa-miR-4494, hsa-miR-4264, hsa-miR-1225-3p, hsa-miR-6516-3p, hsa-miR-8052, hsa-miR-5787, hsa-miR-6815-5p, hsa-miR-874-5p, hsa-miR-3928-3p, hsa-let-7b-5p, hsa-miR-299-3p, hsa-miR-6780a-5p, hsa-miR-200b-5p, hsa-miR-3675-3p, hsa-miR-3184-5p, hsa-miR-4441, hsa-miR-3163,
hsa-miR-6801-3p, hsa-miR-520h, hsa-miR-548ao-3p, hsa-miR-762, hsa-miR-128-1-5p, hsa-miR-766-5p, hsa-miR-3180-3p, hsa-miR-214-3p, hsa-miR-492, hsa-miR-1270, hsa-miR-3155a, hsa-miR-302b-3p, hsa-miR-4744, hsa-miR-383-3p, hsa-miR-4469, hsa-miR-1298-3p, hsa-miR-539-5p, hsa-miR-7705, hsa-miR-4513, hsa-miR-6716-5p, hsa-miR-4493, hsa-miR-142-5p, hsa-miR-1253, hsa-miR-4701-3p, hsa-miR-5700,
hsa-miR-4691-5p, hsa-miR-4661-5p, hsa-miR-4252, hsa-miR-5002-3p, hsa-miR-4304, hsa-miR-8485, hsa-miR-4787-3p, hsa-miR-3912-5p, hsa-miR-1244, hsa-miR-8075, hsa-miR-6893-3p, hsa-miR-491-3p, hsa-miR-301a-5p, hsa-miR-8054, hsa-miR-3907, hsa-miR-544a, hsa-miR-6732-3p, hsa-miR-548d-5p, hsa-miR-3918, hsa-miR-138-5p, hsa-miR-6127, hsa-miR-5581-5p, hsa-miR-4539, hsa-miR-30e-5p, hsa-miR-657,
hsa-miR-1-3p, hsa-miR-6822-3p, hsa-miR-1306-5p, hsa-miR-548ab, hsa-miR-4467, hsa-miR-6885-3p, hsa-miR-133b, hsa-miR-6088, hsa-miR-6769b-3p, hsa-miR-6871-5p, hsa-miR-92a-1-5p, hsa-miR-7109-5p, hsa-miR-127-5p, hsa-miR-548bb-5p, hsa-miR-3714, hsa-miR-6076, hsa-miR-1288-5p, hsa-miR-1827, hsa-miR-6074, hsa-miR-187-5p, hsa-miR-504-3p, hsa-miR-758-5p, hsa-miR-4796-3p, hsa-miR-876-5p, hsa-miR-5693,
hsa-miR-483-5p, hsa-miR-4498

microRNA set: protein ubiquitination (GO:0016567)
